retinitis pigmentosa 85
Rattus norvegicus, Alliance of Genome Resources disease annotations

A retinitis pigmentosa that has material basis in homozygous or compound heterozygous mutation in AHR on chromosome 7p21.1.

Identifier: DOID:0112142
Synonyms: RP85
Parent terms: is a autosomal recessive disease; is a retinitis pigmentosa
Evidence codes: IEA electronic annotation

Associated genes (1):
- Ahr (aryl hydrocarbon receptor): implicated via orthology, IEA based on AHR (Hsa)
